Organism: Homo sapiens
Source: Harmonizome dataset COMPARTMENTS Text-mining Protein Localization Evidence Scores
Set type: cellular component
Association: protein-cellular component associations from automated text-mining of biomedical literature
Measurement: association by text-mining

Genes (69):
- SNX5 (sorting nexin 5)
- RAB21 (RAB21, member RAS oncogene family)
- RAC3 (Rac family small GTPase 3)
- RAC1 (Rac family small GTPase 1)
- RAB34 (RAB34, member RAS oncogene family)
- CARMIL2 (capping protein regulator and myosin 1 linker 2)
- EEA1 (early endosome antigen 1)
- PAK1 (p21 (RAC1) activated kinase 1)
- BAD (BCL2 associated agonist of cell death)
- CTBP1 (C-terminal binding protein 1)
- ARF6 (ARF GTPase 6)
- ALS2 (alsin Rho guanine nucleotide exchange factor ALS2)
- SNX1 (sorting nexin 1)
- SNX18 (sorting nexin 18)
- PKN1 (protein kinase N1)
- SNX33 (sorting nexin 33)
- LAMP1 (lysosome associated membrane protein 1)
- RAB20 (RAB20, member RAS oncogene family)
- TF (transferrin)
- PLEK (pleckstrin)
- PTPN21 (protein tyrosine phosphatase non-receptor type 21)
- ABI1 (abl interactor 1)
- ANXA7 (annexin A7)
- SERPINE2 (serpin family E member 2)
- SLC11A1 (solute carrier family 11 member 1)
- CARMIL1 (capping protein regulator and myosin 1 linker 1)
- AKT1 (AKT serine/threonine kinase 1)
- SRC (SRC proto-oncogene, non-receptor tyrosine kinase)
- TIAM1 (TIAM Rac1 associated GEF 1)
- ATG13 (autophagy related 13)
- RAB5A (RAB5A, member RAS oncogene family)
- DGKZ (diacylglycerol kinase zeta)
- SLC11A2 (solute carrier family 11 member 2)
- SWAP70 (switching B cell complex subunit SWAP70)
- ACTN4 (actinin alpha 4)
- EFNA2 (ephrin A2)
- SNX9 (sorting nexin 9)
- PLAUR (plasminogen activator, urokinase receptor)
- VTI1B (vesicle transport through interaction with t-SNAREs 1B)
- PLCD1 (phospholipase C delta 1)
- RB1CC1 (RB1 inducible coiled-coil 1)
- PI3 (peptidase inhibitor 3)
- SLC34A1 (solute carrier family 34 member 1)
- CDC42 (cell division cycle 42)
- PTEN (phosphatase and tensin homolog)
- CBL (Cbl proto-oncogene)
- CDH2 (cadherin 2)
- ANXA2 (annexin A2)
- ARF3 (ARF GTPase 3)
- FLOT2 (flotillin 2)
- MYO1B (myosin IB)
- PFN4 (profilin family member 4)
- VAMP8 (vesicle associated membrane protein 8)
- PFN2 (profilin 2)
- EPHA2 (EPH receptor A2)
- PFN1 (profilin 1)
- CIB1 (calcium and integrin binding 1)
- SLC5A5 (solute carrier family 5 member 5)
- MYO1E (myosin IE)
- CTSL (cathepsin L)
- MYO1C (myosin IC)
- TFRC (transferrin receptor)
- CYTH1 (cytohesin 1)
- PRNP (prion protein (Kanno blood group))
- TAT (tyrosine aminotransferase)
- NOD1 (nucleotide binding oligomerization domain containing 1)
- MYO1A (myosin IA)
- LARS1 (leucyl-tRNA synthetase 1)
- SCARB2 (scavenger receptor class B member 2)

Set: macropinosome
A membrane-bounded, uncoated intracellular vesicle formed by the process of macropinocytosis. (Gene Ontology, GO_0044354)
